Organism: Mus musculus
Source: TFLink, small-scale evidence

Targets (1):
- Col1a1 (collagen, type I, alpha 1): chromatin immunoprecipitation assay, inferred by curator [GTRD, TRRUST]; PMID 29087512, 27924024, 22589746

Transcription factor: Prdm5 (PR domain containing 5)
